Organism: Homo sapiens
Source: Probes & Drugs

Targets (5):
- LRRK2 (leucine rich repeat kinase 2): inhibitor; biochemical pActivity 8.52; cellular pActivity 7.6
- MST1 (macrophage stimulating 1): biochemical pActivity 7.47
- STK26 (serine/threonine kinase 26): biochemical pActivity 6.75
- STK3 (serine/threonine kinase 3): biochemical pActivity 7.39; cellular pActivity 6.71
- STK4 (serine/threonine kinase 4): biochemical pActivity 7.47; cellular pActivity 6.81

Compound: PF-06447475
